Organism: Homo sapiens
Source: Harmonizome dataset NURSA Protein Complexes
Set type: protein complex
Association: protein-protein complex associations by identification of protein in complex recovered using IP-MS
Measurement: protein complex by immuno-precipitation followed by mass spectrometry

Genes (100):
ABCF3 ACTB AHNAK ANLN ARCN1 ARHGEF2 ARID3A C4B CAPG CAPNS1 CBR4 CCT5 CCT7 CDC5L CHRNA6 CKAP5 CLASP1 CNOT1 CNOT2 CNOT7 CTNND1 CUTA DCD DCP1A DDIT4
DDX3Y EDC4 EEF1G EIF4A1 EIF4A3 FHL3 GAPDH GCN1 GTF2I GTF3C5 H2AC14 H2BC8 HCFC1 HNRNPK HRNR HSP90AA1 HSP90AB1 HSPA5 HSPA8 HSPB1 HUWE1 JPT2 KIAA0040 KIF23 KIF2C
KNSTRN KPNB1 LASP1 LMNA LRRC40 MAD1L1 MAP2K1 MAP2K2 MBD4 MOCOS NDRG1 NIBAN2 NUCLEOLIN NUMA1 PABPC4 PARP1 PCBP1 PCBP2 PCMTD1 PLIN3 PLOD2 PPP1CB PSMA5 PSMD14 RAD50
RBBP5 RBBP7 RFC2 RFC4 RPL14 RPLP0 RUVBL1 SEC16A SNRPB SSB TKT TRIM21 TRIM28 TRIP13 TUBA1B TUBA1C TUBA4A TUBB TUBB4B TYW3 U2AF1 UBC VIM WRNIP1 XPO1

Gene set: BL6259 (MBD4)
